Carrington Syndrome
Homo sapiens, Rat Genome Database disease ontology annotations

Identifier: DOID:9003617
Synonyms: Carrington's Disease; Carrington's pulmonary eosinophilia; Chronic eosinophilic pneumonia (CEP); Chronic idiopathic eosinophilic pneumonia; Eosinophilic idiopathic chronic pneumopathy
Parent terms: is a syndrome; is a pulmonary eosinophilia
Evidence codes: IEP expression pattern

Genes annotated directly (3):
- CXCL9 (C-X-C motif chemokine ligand 9): IEP PMID:15956791
- CXCL10 (C-X-C motif chemokine ligand 10): IEP PMID:15956791
- CCL2 (C-C motif chemokine ligand 2): IEP PMID:11488333
